Gene list: coralyne
Species: Homo sapiens
Database: Harmonizome dataset CTD Gene-Chemical Interactions
Link: http://ctdbase.org/detail.go?type=chem&acc=C000666
Set type: chemical
Association: gene-chemical associations by manual literature curation
Measurement: association by literature curation

Genes (7):
CCL2 CCL3 CCL4 CCL5 CXCL8 IL6R VEGFA
